Gene set: Abnormal Lung Volume MP:0001942
Species: Mus musculus
Database: Enrichr library MGI Mammalian Phenotype Level 4 2024
Set type: genes associated with a phenotype
Resource: http://www.informatics.jax.org/

Genes (14):
- Bloc1s6 (biogenesis of lysosomal organelles complex-1, subunit 6, pallidin)
- Runx2 (runt related transcription factor 2)
- Selenon (selenoprotein N)
- Phox2b (paired-like homeobox 2b)
- Derl2 (Der1-like domain family, member 2)
- Adamts18 (ADAM metallopeptidase with thrombospondin type 1 motif 18)
- Pald1 (phosphatase domain containing, paladin 1)
- Scn4a (sodium channel, voltage-gated, type IV, alpha)
- Col2a1 (collagen, type II, alpha 1)
- Rab38 (RAB38, member RAS oncogene family)
- Hif1an (hypoxia-inducible factor 1, alpha subunit inhibitor)
- Apoe (apolipoprotein E)
- Sftpd (surfactant associated protein D)
- Fstl1 (follistatin-like 1)
